Organism: Homo sapiens
Source: Probes & Drugs

Targets (7):
- CASP1 (caspase 1): biochemical pActivity 4.8
- CASP7 (caspase 7): biochemical pActivity 4.9
- GAA (alpha glucosidase): biochemical pActivity 4.47
- GLA (galactosidase alpha): biochemical pActivity 4.45
- KDM4E (lysine demethylase 4E): biochemical pActivity 4.95
- MAPK1 (mitogen-activated protein kinase 1): biochemical pActivity 5.12
- MAPT (microtubule associated protein tau): biochemical pActivity 5.45

Compound: PD232596
